# GOBP_STEROL_TRANSPORT

Organism: Homo sapiens
Source: MSigDB 2026.2.Hs, GO biological process

sterol transport

Members (133):
RXRA, ARL8B, SLC22A24, APOC1, NFKBIA, VAPB, NFKB1, PLA2G10, PCSK9, SCARB1, ABCA8, APOC2, ABCA1, SREBF2, APOA5, MIR144, NPC1L1, STARD4, PPARG, VPS52, NR1H2, MIR33A, GPS2, MIR613, OSBPL1A,
LRP1, TSKU, MIR17, PLTP, STAR, NPC2, CLU, TREM2, SHH, MIR128-1, DCTN1, VPS51, ABCA2, EEPD1, TPCN2, ANXA2, MIR27A, MTTP, ABCA12, MSR1, ABCG5, LDLR, OSBPL2, OSBPL3, MIR19B1,
STARD3NL, MIR27B, MIR26A1, TMEM97, APOA4, MIR130B, GSK3B, NAXE, PIP4K2A, OSBPL6, MIR185, VPS4A, ABCG4, TSPO, CES1, ABCG8, ABCA13, EGF, APOC3, APOA1, SYT7, MIR145, YJEFN3, GRAMD1B, LAMTOR1,
SOAT2, MIR302A, LDLRAP1, PLA2G2A, MAPK3, GRAMD1A, GRAMD1C, OSBPL9, PON1, SIRT1, STARD3, MIR33B, OSBPL7, CETP, MPO, ABCA5, OSBP, RAB7A, VAPA, ZDHHC8, VPS54, MIR301B, VPS53, ADIPOQ, ABCG1,
ARV1, SOAT1, OSBPL5, SCP2, TTC39B, MIR206, ABCA7, APOA2, NPC1, STARD5, GSK3A, ABCA3, LIPG, MIR758, MIR148A, LCAT, MIR9-1, LIPC, SERAC1, RILP, MIR93, APOB, ABCB4, RELCH, CD36,
NR1H3, TSPO2, STX12, PTCH1, NUS1, CAV1, APOM, APOE

Exact source: GO:0015918
